STK17B (serine/threonine kinase 17b)
Homo sapiens, KEA3, HIPPIE library

Content: binding partners from HIPPIE

Interacting proteins (22):
AFMID, APP, ATXN2L, CDC50A, CHP1, CHRM4, CHSY3, EPHA1, FAF2, KCNIP2, LAMP1, LPAR6, MDN1, P2RX5, RPS24, SLC2A1, STK17B, TOX4, TPM2, TRIB1, UBAC2, WBP11
